Organism: Caenorhabditis elegans
Source: Gene Ontology annotations
Aspect: cellular component
Evidence codes: IBA biological aspect of ancestor; IDA direct assay

Genes annotated directly (3):
- fib-1 (rRNA 2'-O-methyltransferase fibrillarin): located in, IDA PMID:36329008
- garr-1 (putative H/ACA ribonucleoprotein complex subunit 1-like protein): located in, IDA PMID:36329008
- Y48E1B.3 (Geranylgeranyl transferase type I subunit beta;Geranylgeranyl transferase type-1 subunit beta;Prenyltransferase alpha-alpha toroid domain-containing protein): is active in, IBA

GO term: fibrillar center
A structure found most metazoan nucleoli, but not usually found in lower eukaryotes; surrounded by the dense fibrillar component; the zone of transcription from multiple copies of the pre-rRNA genes is in the border region between these two structures.
Identifier: GO:0001650
Synonyms: fibrillar centre
Parent terms: is a cellular anatomical structure; part of nucleolus
